GO term: mesendoderm migration
Species: Danio rerio
Database: Gene Ontology annotations
Description: The process in which the population of cells that make up a mesendoderm undergo directed movement. The mesendoderm is the epithelial tissue that gives rise to both mesoderm and endoderm.
Identifier: GO:0090133
Parent terms: is a epithelium migration; part of gastrulation; part of mesendoderm development
Child terms with annotated genes: cell migration involved in mesendoderm migration (4)
Aspect: biological process
Evidence codes: IMP mutant phenotype

Genes annotated directly (1):
- apela (apelin receptor early endogenous ligand): involved in, IMP PMID:24407481

Further genes annotated to more specific terms (3):
apln cdh1 mapkap1
